Organism: Bos taurus
Source: Gene Ontology annotations
Aspect: biological process
Evidence codes: IBA biological aspect of ancestor

Genes annotated directly (1):
- PCLO (piccolo presynaptic cytomatrix protein): involved in, IBA

GO term: presynaptic active zone assembly
The aggregation, arrangement and bonding together of a set of components to form a presynaptic active zone. The presynaptic active zone is a specialized region of the plasma membrane and cell cortex of a presynaptic neuron; encompasses a region of the plasma membrane where synaptic vesicles dock and fuse, and a specialized cortical cytoskeletal matrix.
Identifier: GO:1904071
Synonyms: pre-synaptic active zone assembly; pre-synaptic active zone formation; presynaptic active zone formation
Parent terms: is a cellular component assembly; is a presynaptic active zone organization; part of presynapse assembly
